# P00042 Muscarinic acetylcholine receptor 1 and 3 signaling pathway

Organism: Rattus norvegicus
Source: miEAA, miRWalk Pathways mature

microRNAs (11):
rno-miR-29c-3p, rno-miR-128-3p, rno-miR-146a-5p, rno-miR-298-5p, rno-miR-132-3p, rno-miR-24-3p, rno-miR-497-5p, rno-miR-290, rno-miR-30a-5p, rno-miR-29b-3p, rno-miR-29a-3p
